Gene list: NEURON PROJECTION TERMINUS
Species: Homo sapiens
Database: Enrichr library COMPARTMENTS Curated 2025
Set type: proteins located in a subcellular compartment
Resource: https://compartments.jensenlab.org/Search

Genes (73):
- SNCB (synuclein beta)
- SLC8A1 (solute carrier family 8 member A1)
- CPLX4 (complexin 4)
- PTPRN (protein tyrosine phosphatase receptor type N)
- DMD (dystrophin)
- NTRK2 (neurotrophic receptor tyrosine kinase 2)
- AP3D1 (adaptor related protein complex 3 subunit delta 1)
- TBC1D24 (TBC1 domain family member 24)
- NMU (neuromedin U)
- FMR1 (fragile X messenger ribonucleoprotein 1)
- GPRIN1 (G protein regulated inducer of neurite outgrowth 1)
- GCH1 (GTP cyclohydrolase 1)
- LRRK2 (leucine rich repeat kinase 2)
- CPLX2 (complexin 2)
- NTS (neurotensin)
- SLC32A1 (solute carrier family 32 member 1)
- PRSS12 (serine protease 12)
- CPLX3 (complexin 3)
- KCNC2 (potassium voltage-gated channel subfamily C member 2)
- RAB3A (RAB3A, member RAS oncogene family)
- KCNC4 (potassium voltage-gated channel subfamily C member 4)
- NPFF (neuropeptide FF-amide peptide precursor)
- CDH8 (cadherin 8)
- KCNA1 (potassium voltage-gated channel subfamily A member 1)
- SLC1A1 (solute carrier family 1 member 1)
- UNC13B (unc-13 homolog B)
- SYNJ1 (synaptojanin 1)
- CABP4 (calcium binding protein 4)
- PRRT2 (proline rich transmembrane protein 2)
- SCN9A (sodium voltage-gated channel alpha subunit 9)
- PENK (proenkephalin)
- SLC8A2 (solute carrier family 8 member A2)
- FLRT3 (fibronectin leucine rich transmembrane protein 3)
- SLC4A10 (solute carrier family 4 member 10)
- SNCA (synuclein alpha)
- VTI1A (vesicle transport through interaction with t-SNAREs 1A)
- SNCG (synuclein gamma)
- CRHR2 (corticotropin releasing hormone receptor 2)
- OPHN1 (oligophrenin 1)
- CALB2 (calbindin 2)
- RAB5A (RAB5A, member RAS oncogene family)
- SCGN (secretagogin, EF-hand calcium binding protein)
- ACOD1 (aconitate decarboxylase 1)
- KCNC1 (potassium voltage-gated channel subfamily C member 1)
- PDYN (prodynorphin)
- TPRG1L (tumor protein p63 regulated 1 like)
- GRIK3 (glutamate ionotropic receptor kainate type subunit 3)
- MMP12 (matrix metallopeptidase 12)
- SLC8A3 (solute carrier family 8 member A3)
- SLC18A3 (solute carrier family 18 member A3)
- RORA (RAR related orphan receptor A)
- CALB1 (calbindin 1)
- KCNA2 (potassium voltage-gated channel subfamily A member 2)
- PACSIN1 (protein kinase C and casein kinase substrate in neurons 1)
- GPER1 (G protein-coupled estrogen receptor 1)
- PTPN9 (protein tyrosine phosphatase non-receptor type 9)
- SLC4A8 (solute carrier family 4 member 8)
- SCRG1 (stimulator of chondrogenesis 1)
- CPLX1 (complexin 1)
- FLRT1 (fibronectin leucine rich transmembrane protein 1)
- KCNC3 (potassium voltage-gated channel subfamily C member 3)
- VAMP2 (vesicle associated membrane protein 2)
- CDHR3 (cadherin related family member 3)
- PNOC (prepronociceptin)
- LLGL1 (LLGL scribble cell polarity complex component 1)
- SLC18A2 (solute carrier family 18 member A2)
- UNC13A (unc-13 homolog A)
- CRHBP (corticotropin releasing hormone binding protein)
- UNC13C (unc-13 homolog C)
- MACO1 (macoilin 1)
- AAK1 (AP2 associated kinase 1)
- GHRH (growth hormone releasing hormone)
- SLC18A1 (solute carrier family 18 member A1)
